Signature: Leukemia_Erkeland06_72genes
Species: Homo sapiens
Database: GeneSigDB
Description: Supplementary Table 3b. Genes present in VIS identified in the Gr 1.4 model and differentially expressed in the adult AML dataset.
Tissue: Leukemia
Study organism: Human
Platform: affy_U133A
Source paper: PMID 16423987, SuppTable3b1

Genes (32):
- CALD1 (caldesmon 1)
- CCL4 (C-C motif chemokine ligand 4)
- CTNNA1 (catenin alpha 1)
- DPM3 (dolichyl-phosphate mannosyltransferase subunit 3, regulatory)
- DUSP10 (dual specificity phosphatase 10)
- FOSL1 (FOS like 1, AP-1 transcription factor subunit)
- IER5 (immediate early response 5)
- IL2RA (interleukin 2 receptor subunit alpha)
- IL2RB (interleukin 2 receptor subunit beta)
- KCNK5 (potassium two pore domain channel subfamily K member 5)
- LCK (LCK proto-oncogene, Src family tyrosine kinase)
- LTB (lymphotoxin beta)
- MAP7 (microtubule associated protein 7)
- MECOM (MDS1 and EVI1 complex locus)
- MGAT1 (alpha-1,3-mannosyl-glycoprotein 2-beta-N-acetylglucosaminyltransferase)
- MYCN (MYCN proto-oncogene, bHLH transcription factor)
- PADI2 (peptidyl arginine deiminase 2)
- PIM1 (Pim-1 proto-oncogene, serine/threonine kinase)
- PKIG (cAMP-dependent protein kinase inhibitor gamma)
- PLAU (plasminogen activator, urokinase)
- PNP (purine nucleoside phosphorylase)
- PRPS1 (phosphoribosyl pyrophosphate synthetase 1)
- RAG1 (recombination activating 1)
- RSAD2 (radical S-adenosyl methionine domain containing 2)
- SEMA4C (semaphorin 4C)
- SLC16A6 (solute carrier family 16 member 6)
- SRGN (serglycin)
- SV2A (synaptic vesicle glycoprotein 2A)
- SWAP70 (switching B cell complex subunit SWAP70)
- TSC22D3 (TSC22 domain family member 3)
- TWIST1 (twist family bHLH transcription factor 1)
- WSB2 (WD repeat and SOCS box containing 2)
